# nuclear lipid droplet formation

Organism: Schizosaccharomyces pombe
Source: PomBase single-locus phenotype annotations

A cellular process phenotype in which lipid droplets are formed in the nucleus.

Genes whose perturbation gives this phenotype (1):
- bqt4 (integral nuclear inner membrane protein Bqt4): bqt4+ (wild_type, Overexpression, microscopy) PMID:38825008; bqt4-IDR-TM(364-432) (other, Overexpression, microscopy) PMID:38825008

Identifier: FYPO:0008431
Parent terms: is a abnormal lipid droplet formation
